Compound: dorzolamide
Species: Homo sapiens
Database: DSigDB
Evidence: approved drug, PubChem bioassay activity

Targets (12):
- CA1 (carbonic anhydrase 1): Ki 0.5 uM
- CA12 (carbonic anhydrase 12): Ki 0.0035 uM
- CA13 (carbonic anhydrase 13): Ki 0.018 uM
- CA14 (carbonic anhydrase 14): Ki 0.027 uM
- CA2 (carbonic anhydrase 2): Ki 0.0002 uM; Ki 0.009 uM; Ki 0.0091 uM; Ki 9.0 uM
- CA3 (carbonic anhydrase 3): Ki 8.0 uM
- CA4 (carbonic anhydrase 4): Ki 0.043 uM; Ki 8.5 uM; Ki 8.53 uM
- CA5A (carbonic anhydrase 5A): Ki 0.042 uM
- CA5B (carbonic anhydrase 5B): Ki 0.033 uM
- CA6 (carbonic anhydrase 6): Ki 0.01 uM; Ki 0.0104 uM
- CA7 (carbonic anhydrase 7): Ki 0.0035 uM
- CA9 (carbonic anhydrase 9): Ki 0.052 uM
